HSF1 activation
Rattus norvegicus, Reactome, Enrichment Map gene sets

Identifier: R-RNO-3371511.1
Note: members projected from human orthologs

Genes (7):
Hsp90ab1, Eef1a1, Hsf1, Vcp, Ywhae, Ptges3, Hsp90aa1
